Organism: Gallus gallus
Source: Gene Ontology annotations
Aspect: molecular function
Evidence codes: IEA electronic annotation

Genes annotated directly: enables, IEA (6):
OPRL1 NPBWR2 OPRD1 NPBWR1 OPRK1 OPRM1

GO term: G protein-coupled opioid receptor activity
Combining with an opioid (any narcotic derived from or resembling opium), and transmitting the signal across the membrane by activating an associated G-protein.
Identifier: GO:0004985
Parent terms: is a G protein-coupled receptor activity
Child terms with annotated genes: nociceptin receptor activity (1); beta-endorphin receptor activity (1); G protein-coupled enkephalin receptor activity (1); dynorphin receptor activity (1)
